GO term: transferase activity, transferring phosphorus-containing groups
Species: Saccharomyces cerevisiae S288C
Database: Gene Ontology annotations
Description: Catalysis of the transfer of a phosphorus-containing group from one compound (donor) to another (acceptor).
Identifier: GO:0016772
Parent terms: is a transferase activity
Child terms with annotated genes: kinase activity (216); phosphotransferase activity, alcohol group as acceptor (199); phosphotransferase activity, carboxyl group as acceptor (5); phosphotransferase activity, nitrogenous group as acceptor (1); phosphotransferase activity, phosphate group as acceptor (20); diphosphotransferase activity (7); nucleotidyltransferase activity (130); phosphotransferase activity, for other substituted phosphate groups (14)
Aspect: molecular function
Further genes annotated only to more specific terms: 365
Evidence codes: IDA direct assay; IEA electronic annotation; IMP mutant phenotype; RCA reviewed computational analysis

Genes annotated directly (6):
- CDS1 (phosphatidate cytidylyltransferase): enables, IEA
- GPI13 (mannose-ethanolamine phosphotransferase GPI13): enables, IMP PMID:10793139; IEA
- IPT1 (inositolphosphotransferase): enables, IDA PMID:9368028; RCA (part of sphingolipid biosynthetic process; occurs in cytosol; has input 1-phosphatidyl-1D-myo-inositol; has input mannosylinositol phosphorylceramide; has output 1,2-diacyl-sn-glycerol)
- PKP1 (protein kinase PKP1): enables, IEA
- SLN1 (histidine kinase): enables, IEA
- YPD1 (Ypd1p): enables, IDA PMID:8808622; IEA
